# lactacystin

Organism: Homo sapiens
Source: DSigDB
Evidence: ChEMBL activity

Targets (2):
- PSMB8 (proteasome 20S subunit beta 8)
- PSMB5 (proteasome 20S subunit beta 5)
